Organism: Mus musculus
Source: Mouse Genome Informatics, Mammalian Phenotype annotations of single-gene genotypes

Genes whose perturbation gives this phenotype (6):
- Ank3 (ankyrin 3, epithelial): Ank3<tm2.2Bnt>/Ank3<tm2.2Bnt> PMID:23530049
- Col4a1 (collagen, type IV, alpha 1): Col4a1<tm1.1Ics>/Col4a1<tm1.1Ics> PMID:26260163
- Fgf7 (fibroblast growth factor 7): Fgf7<tm1Efu>/Fgf7<tm1Efu> PMID:9876183
- Foxi1 (forkhead box I1): Foxi1<tm1Sven>/Foxi1<tm1Sven> PMID:15173882
- Hsd17b2 (hydroxysteroid (17-beta) dehydrogenase 2): Hsd17b2<tm1Mpo>/Hsd17b2<tm1Mpo> PMID:18048640
- Wnt9b (WNT family member 9B): Wnt9b<tm1Amc>/Wnt9b<tm1Amc> PMID:19543268

Further genes annotated to more specific terms (4):
Ca2, Cd63, Os, Tfcp2l1

Phenotype: abnormal kidney collecting duct epithelium morphology
any structural anomaly of the simple cuboidal epithelium lining the lumen of kidney collecting ducts; the mature and differentiated CD epithelium comprises two unique cells types with principal cells responsible for vasopressin-regulated water reabsorption, and intercalated cells regulating acid-base homeostasis; injury to the epithelium is believed to cause epithelial cells to acquire mesenchymal characteristics via epithelial-mesenchymal transition (EMT), a process through which tubular epithelial cells may transform into interstitial fibroblasts and promote renal fibrosis
Identifier: MP:0011843
Parent terms: is a abnormal kidney collecting duct morphology
Child terms with annotated genes: abnormal kidney collecting duct intercalated cell morphology (2); abnormal kidney collecting duct principal cell morphology (2)
